Organism: Drosophila melanogaster
Source: FlyEnrichr library GO Biological Process 2018
Set type: genes annotated to a Gene Ontology biological process

Genes (19):
- fu (fused)
- Ptp61F (Protein tyrosine phosphatase 61F)
- Dd (Dullard)
- hiw (highwire)
- spartin (spartin)
- fuss (fussel)
- Snoo (Sno oncogene)
- Mmp2 (Matrix metalloproteinase 2)
- Acsl (Acyl-CoA synthetase long-chain)
- sty (sprouty)
- Ube3a (Ubiquitin protein ligase E3A)
- cmpy (crimpy)
- Lpin (Lipin)
- sax (saxophone)
- MAN1 (MAN1)
- spict (spichthyin)
- piwi (P-element induced wimpy testis)
- Smurf (SMAD specific E3 ubiquitin protein ligase)
- Cul2 (Cullin 2)

Gene set: negative regulation of cellular response to growth factor stimulus (GO:0090288)
